# UFM1 ligase activity (GO:0061666)

Organism: Homo sapiens
Source: miEAA, GO Annotations indirect mature

microRNAs (15):
hsa-miR-579-3p, hsa-miR-6719-3p, hsa-miR-6730-3p, hsa-miR-664b-3p, hsa-miR-495-5p, hsa-miR-744-3p, hsa-miR-335-3p, hsa-miR-155-5p, hsa-miR-5696, hsa-miR-4526, hsa-miR-203a-3p, hsa-miR-4762-3p, hsa-miR-4256, hsa-miR-3660, hsa-miR-382-5p
